microRNA set: NONHSAG012050
Species: Homo sapiens
Database: miEAA, NPInter mature

microRNAs (5):
hsa-miR-154-3p, hsa-miR-155-3p, hsa-miR-485-3p, hsa-miR-487a-3p, hsa-miR-539-3p
